Organism: Mus musculus
Source: Enrichr library MGI Mammalian Phenotype Level 4 2024
Set type: genes associated with a phenotype
Resource: http://www.informatics.jax.org/

Genes (78):
- Acp1 (acid phosphatase 1, soluble)
- Adora2b (adenosine A2b receptor)
- Aire (autoimmune regulator)
- Alox8 (arachidonate 8-lipoxygenase)
- Apoe (apolipoprotein E)
- Arrb2 (arrestin, beta 2)
- Ash1l (ASH1 like histone lysine methyltransferase)
- Atg9a (autophagy related 9A)
- B3gnt2 (UDP-GlcNAc:betaGal beta-1,3-N-acetylglucosaminyltransferase 2)
- Bag4 (BCL2-associated athanogene 4)
- Cblb (Cbl proto-oncogene b)
- Cd44 (CD44 antigen)
- Clec4d (C-type lectin domain family 4, member d)
- Clec4n (C-type lectin domain family 4, member n)
- Ddx46 (DEAD box helicase 46)
- Dmd (dystrophin, muscular dystrophy)
- Dusp1 (dual specificity phosphatase 1)
- Dusp4 (dual specificity phosphatase 4)
- Fos (Fos proto-oncogene, AP-1 transcription factor subunit)
- Gnptab (N-acetylglucosamine-1-phosphate transferase, alpha and beta subunits)
- Grn (granulin)
- Hspa1b (heat shock protein family A (Hsp70) member 1B)
- Hspb1 (heat shock protein family B (small) member 1)
- Ido1 (indoleamine 2,3-dioxygenase 1)
- Ifngr1 (interferon gamma receptor 1)
- Ikbkg (inhibitor of kappaB kinase gamma)
- Il12rb2 (interleukin 12 receptor, beta 2)
- Il17b (interleukin 17B)
- Il17ra (interleukin 17 receptor A)
- Il6st (interleukin 6 signal transducer)
- Ing4 (inhibitor of growth family, member 4)
- Lep (leptin)
- Lepr (leptin receptor)
- Lgals3 (lectin, galactose binding, soluble 3)
- Map4k1 (mitogen-activated protein kinase kinase kinase kinase 1)
- Marchf2 (membrane associated ring-CH-type finger 2)
- Mbtps1 (membrane-bound transcription factor peptidase, site 1)
- MIR146A
- Mmp28 (matrix metallopeptidase 28 (epilysin))
- Mog (myelin oligodendrocyte glycoprotein)
- Nckap1l (NCK associated protein 1 like)
- Ncoa3 (nuclear receptor coactivator 3)
- Nlrx1 (NLR family member X1)
- Notch2 (notch 2)
- Pbk (PDZ binding kinase)
- Pglyrp1 (peptidoglycan recognition protein 1)
- Pglyrp2 (peptidoglycan recognition protein 2)
- Pglyrp3 (peptidoglycan recognition protein 3)
- Pglyrp4 (peptidoglycan recognition protein 4)
- Pik3cg (phosphatidylinositol-4,5-bisphosphate 3-kinase catalytic subunit gamma)
- Pld3 (phospholipase D family member 3)
- Pomc (pro-opiomelanocortin-alpha)
- Ppargc1a (peroxisome proliferative activated receptor, gamma, coactivator 1 alpha)
- Prdx5 (peroxiredoxin 5)
- Prkcd (protein kinase C, delta)
- Rabgef1 (RAB guanine nucleotide exchange factor (GEF) 1)
- Rnf122 (ring finger protein 122)
- Sigirr (single immunoglobulin and toll-interleukin 1 receptor (TIR) domain)
- Slc37a2 (solute carrier family 37 (glycerol-3-phosphate transporter), member 2)
- Slpi (secretory leukocyte peptidase inhibitor)
- Socs4 (suppressor of cytokine signaling 4)
- Sod1 (superoxide dismutase 1, soluble)
- Stk38 (serine/threonine kinase 38)
- Tank (TRAF family member-associated Nf-kappa B activator)
- Tbk1 (TANK-binding kinase 1)
- Tlr8 (toll-like receptor 8)
- Tnfaip8 (tumor necrosis factor, alpha-induced protein 8)
- Tnfaip8l2 (tumor necrosis factor, alpha-induced protein 8-like 2)
- Tnfrsf1a (tumor necrosis factor receptor superfamily, member 1a)
- Tnip1 (TNFAIP3 interacting protein 1)
- Trafd1 (TRAF type zinc finger domain containing 1)
- Trim8 (tripartite motif-containing 8)
- Trpv1 (transient receptor potential cation channel, subfamily V, member 1)
- Tyrobp (TYRO protein tyrosine kinase binding protein)
- Usp18 (ubiquitin specific peptidase 18)
- Usp25 (ubiquitin specific peptidase 25)
- Usp49 (ubiquitin specific peptidase 49)
- Zc3h12a (zinc finger CCCH type containing 12A)

Gene set: Increased Interleukin-6 Secretion MP:0008705
